Gene set: translation (GO:0006412)
Species: Drosophila melanogaster
Database: FlyEnrichr library GO Biological Process 2018
Set type: genes annotated to a Gene Ontology biological process

Genes (140):
- RpL10Aa (Ribosomal protein L10Aa)
- RpL27A (Ribosomal protein L27A)
- RpL9 (Ribosomal protein L9)
- mRpL52 (mitochondrial ribosomal protein L52)
- RpS27 (Ribosomal protein S27)
- mRpL13 (mitochondrial ribosomal protein L13)
- eRF1 (eukaryotic translation release factor 1)
- mRpL36 (mitochondrial ribosomal protein L36)
- mRpS21 (mitochondrial ribosomal protein S21)
- mRpL9 (mitochondrial ribosomal protein L9)
- RpS10a (Ribosomal protein S10a)
- RpS26 (Ribosomal protein S26)
- RpL30 (Ribosomal protein L30)
- mRpL34 (mitochondrial ribosomal protein L34)
- mRpL40 (mitochondrial ribosomal protein L40)
- mRpL11 (mitochondrial ribosomal protein L11)
- mRpL16 (mitochondrial ribosomal protein L16)
- mRpL17 (mitochondrial ribosomal protein L17)
- mRpL43 (mitochondrial ribosomal protein L43)
- RpS29 (Ribosomal protein S29)
- eRF3 (eukaryotic translation release factor 3)
- RpS14a (Ribosomal protein S14a)
- mRpS31 (mitochondrial ribosomal protein S31)
- CG1789 (uncharacterized protein)
- RpL38 (Ribosomal protein L38)
- mRRF1 (mitochondrial ribosome recycling factor 1)
- mRpL48 (mitochondrial ribosomal protein L48)
- RpL18 (Ribosomal protein L18)
- RpL27 (Ribosomal protein L27)
- mRpS23 (mitochondrial ribosomal protein S23)
- RpS16 (Ribosomal protein S16)
- RpL36 (Ribosomal protein L36)
- mRpL53 (mitochondrial ribosomal protein L53)
- eEFSec (eukaryotic translation elongation factor, selenocysteine-specific)
- RpL7 (Ribosomal protein L7)
- RpL37-2 (Ribosomal protein L37-2)
- pelo (pelota)
- RpLP2 (Ribosomal protein LP2)
- RpL8 (Ribosomal protein L8)
- mRpL45 (mitochondrial ribosomal protein L45)
- mRpL42 (mitochondrial ribosomal protein L42)
- RpL37-1 (Ribosomal protein L37-1)
- RpL37A (Ribosomal protein L37A)
- CG13096 (uncharacterized protein)
- mRpL38 (mitochondrial ribosomal protein L38)
- mRpL14 (mitochondrial ribosomal protein L14)
- RpS21 (Ribosomal protein S21)
- mRpL1 (mitochondrial ribosomal protein L1)
- RpL4 (Ribosomal protein L4)
- mRpL2 (mitochondrial ribosomal protein L2)
- mRpS11 (mitochondrial ribosomal protein S11)
- RpL39 (Ribosomal protein L39)
- RpL35 (Ribosomal protein L35)
- RpL29 (Ribosomal protein L29)
- RpS17 (Ribosomal protein S17)
- mRpL44 (mitochondrial ribosomal protein L44)
- mRpL37 (mitochondrial ribosomal protein L37)
- eEF1gamma (eukaryotic translation elongation factor 1 gamma)
- mRpL49 (mitochondrial ribosomal protein L49)
- eIF4E1 (eukaryotic translation initiation factor 4E1)
- mRpS25 (mitochondrial ribosomal protein S25)
- RpL15 (Ribosomal protein L15)
- mRpS22 (mitochondrial ribosomal protein S22)
- GatB (Glutamyl-tRNA amidotransferase, subunit B)
- RpL19 (Ribosomal protein L19)
- mRpS34 (mitochondrial ribosomal protein S34)
- sta (stubarista)
- CG16824 (uncharacterized protein)
- RpL6 (Ribosomal protein L6)
- RpL24 (Ribosomal protein L24)
- RpS24 (Ribosomal protein S24)
- hoip (hoi-polloi)
- RpLP0-like (Ribosomal protein LP0-like)
- mEFTu2 (mitochondrial translation elongation factor Tu 2)
- RpS10b (Ribosomal protein S10b)
- RpL22 (Ribosomal protein L22)
- RpL31 (Ribosomal protein L31)
- mRpL51 (mitochondrial ribosomal protein L51)
- RpS18 (Ribosomal protein S18)
- RpS30 (Ribosomal protein S30)
- mRpL46 (mitochondrial ribosomal protein L46)
- mRpL21 (mitochondrial ribosomal protein L21)
- RpS25 (Ribosomal protein S25)
- mRpL3 (mitochondrial ribosomal protein L3)
- RpS15 (Ribosomal protein S15)
- RpLP1 (Ribosomal protein LP1)
- eIF4H2 (eukaryotic translation initiation factor 4H2)
- RpS20 (Ribosomal protein S20)
- CG33158 (uncharacterized protein)
- mRpL18 (mitochondrial ribosomal protein L18)
- RpL18A (Ribosomal protein L18A)
- mRpL12 (mitochondrial ribosomal protein L12)
- Trm7-32 (tRNA methyltransferase 7-32)
- AIMP1 (aaRS-interacting multifunctional protein 1)
- mRpS29 (mitochondrial ribosomal protein S29)
- mRpL10 (mitochondrial ribosomal protein L10)
- mRpL20 (mitochondrial ribosomal protein L20)
- RpL3 (Ribosomal protein L3)
- mRpS35 (mitochondrial ribosomal protein S35)
- mRpL54 (mitochondrial ribosomal protein L54)
- RpL21 (Ribosomal protein L21)
- RpL28 (Ribosomal protein L28)
- RpS12 (Ribosomal protein S12)
- RpL26 (Ribosomal protein L26)
- mEFTu1 (mitochondrial translation elongation factor Tu 1)
- ValRS-m (Valyl-tRNA synthetase, mitochondrial)
- mRpL19 (mitochondrial ribosomal protein L19)
- LeuRS-m (Leucyl-tRNA synthetase, mitochondrial)
- mRpS30 (mitochondrial ribosomal protein S30)
- mRpS10 (mitochondrial ribosomal protein S10)
- RpS23 (Ribosomal protein S23)
- mRpS26 (mitochondrial ribosomal protein S26)
- mRpS33 (mitochondrial ribosomal protein S33)
- mRpL33 (mitochondrial ribosomal protein L33)
- mRpS28 (mitochondrial ribosomal protein S28)
- RpL32 (Ribosomal protein L32)
- mRpL41 (mitochondrial ribosomal protein L41)
- mRpL50 (mitochondrial ribosomal protein L50)
- mRpL4 (mitochondrial ribosomal protein L4)
- RpL24-like (Ribosomal protein L24-like)
- RpL41 (Ribosomal protein L41)
- mRpL47 (mitochondrial ribosomal protein L47)
- CG8635 (uncharacterized protein)
- mRpL39 (mitochondrial ribosomal protein L39)
- RpL14 (Ribosomal protein L14)
- CG15390 (uncharacterized protein)
- RpS11 (Ribosomal protein S11)
- mRpL15 (mitochondrial ribosomal protein L15)
- RpL17 (Ribosomal protein L17)
- mRpL35 (mitochondrial ribosomal protein L35)
- RpS13 (Ribosomal protein S13)
- RpL40 (Ribosomal protein L40)
- RpL13A (Ribosomal protein L13A)
- eIF4H1 (eukaryotic translation initiation factor 4H1)
- mRpS24 (mitochondrial ribosomal protein S24)
- RpLP0 (Ribosomal protein LP0)
- RpL10Ab (Ribosomal protein L10Ab)
- RpL5 (Ribosomal protein L5)
- RpL23 (Ribosomal protein L23)
- mRpL55 (mitochondrial ribosomal protein L55)
